Organism: Saccharomyces cerevisiae S288C
Source: Alliance of Genome Resources disease annotations
Evidence codes: IEA electronic annotation

Associated genes (3):
- MEP2 (ammonium permease MEP2): implicated via orthology, IEA based on RHAG (Hsa)
- MEP1 (ammonium permease MEP1): implicated via orthology, IEA based on RHAG (Hsa)
- MEP3 (ammonium permease MEP3): implicated via orthology, IEA based on RHAG (Hsa)

Disease: overhydrated hereditary stomatocytosis
A macrocytic anemia characterized by macrocytic hemolytic anemia and monovalent cation leak from red blood cells that has material basis in heterozygous mutation in the RHAG gene on chromosome 6p12.3.
Identifier: DOID:0111562
Synonyms: OHS; OHST; potassium-sodium disorder of erythrocyte; Stomatocytosis I
Parent terms: is a autosomal dominant disease; is a macrocytic anemia; is a congenital hemolytic anemia; is a inherited metabolic disorder; is a Acid-Base Imbalance
